Organism: Homo sapiens
Source: Harmonizome dataset HPO Gene-Disease Associations
Set type: phenotype
Association: gene-phenotype associations by mapping disease genes to disease phenotypes
Measurement: association by data aggregation

Genes (16):
MFSD8, ZBTB20, FOLR1, PLA2G6, GALC, TTC19, IDS, IDUA, PCNA, LYST, ABCD1, PDHA1, NBN, GUSB, AARS2, PANK2

Set: neurodegeneration
a retrogressive impairment of function or destruction of neural tissue (Mammalian Phenotype Ontology, MP_0002229)
Link: http://compbio.charite.de/hpoweb/showterm?id=HP:0002180
